prolapse of female genital organ
Drosophila melanogaster, Alliance of Genome Resources disease annotations

A female reproductive system disease that is characterized by the descent of one or more of the pelvic structures (bladder, uterus, vagina) from the normal anatomic location toward or through the vaginal opening.

Identifier: DOID:1284
Parent terms: is a female reproductive system disease
Child terms with annotated genes: enterocele (62)
Evidence codes: IEA electronic annotation

Associated genes (2):
- Actbeta (Activin-beta): implicated via orthology, IEA based on Inhba (Mmu)
- daw (dawdle): implicated via orthology, IEA based on Inhba (Mmu)

Further genes annotated to more specific terms (62):
Pph13, Sod3, gsb-n, Nos, Tcs5, ppk28, Nach, mgl, CG4820, ush, Dr, CG7497, CG3328, Tcs6, Cbl, pnr, ATP7, Sod1, Sod2, CG11760, neb, Tcs3, ppk8, InR, Sox15,
Pvr, ppk, CG15923, Acer, sfl, usp, nej, Ance, cos, Tcs1, Nup107, scro, CG31075, ppk12, 5-HT2B, TMEM216, LRP1, SerT, nau, Cep290, hts, dpp, Ptx1, N, Vang,
wuho, prd, sli, Fim, svp, Mks1, ppk16, hbn, Nup133, P5CS, gsb, Cc2d2a
